# Abnormal rapid eye movement sleep

Organism: Homo sapiens
Source: Human Phenotype Ontology gene annotations

Abnormality of REM Sleep are phases of REM sleep are characterized by desynchronized EEG patterns, increases in heart rate and blood pressure, sympathetic activation, and a profound loss of muscle tone except for the eye and middle-ear muscles. There are also phases of rapid eye movements.

Genes with this phenotype in their diseases (15):
- YY1 (YY1 transcription factor): Insulinoma (ORPHA:97279, occasional)
- HLA-DRB1 (major histocompatibility complex, class II, DR beta 1): Narcolepsy type 1 (ORPHA:2073, frequent)
- MOG (myelin oligodendrocyte glycoprotein): Narcolepsy type 1 (ORPHA:2073, frequent)
- HCRT (hypocretin neuropeptide precursor): narcolepsy 1 (OMIM:161400, 11/11); Narcolepsy type 1 (ORPHA:2073, frequent)
- COQ2 (coenzyme Q2, polyprenyltransferase): Multiple system atrophy, cerebellar type (ORPHA:227510, frequent); Multiple system atrophy, parkinsonian type (ORPHA:98933, frequent)
- ZNF365 (zinc finger protein 365): Narcolepsy type 1 (ORPHA:2073, frequent)
- MAGEL2 (MAGE family member L2): Schaaf-Yang syndrome (ORPHA:398069, occasional)
- CTSH (cathepsin H): Narcolepsy type 1 (ORPHA:2073, frequent)
- MEN1 (menin 1): Insulinoma (ORPHA:97279, occasional)
- SIM1 (SIM bHLH transcription factor 1): SIM1-related Prader-Willi-like syndrome (ORPHA:398079, occasional)
- P2RY11 (purinergic receptor P2Y11): Narcolepsy type 1 (ORPHA:2073, frequent)
- HLA-DQB1 (major histocompatibility complex, class II, DQ beta 1): Narcolepsy type 1 (ORPHA:2073, frequent)
- RFC1 (replication factor C subunit 1): cerebellar ataxia with neuropathy and bilateral vestibular areflexia syndrome (OMIM:614575, 2/5)
- TNFSF4 (TNF superfamily member 4): Narcolepsy type 1 (ORPHA:2073, frequent)
- DNMT1 (DNA methyltransferase 1): autosomal dominant cerebellar ataxia, deafness and narcolepsy (OMIM:604121, 4/4)

Further genes annotated to more specific terms (6):
TRANK1, RAB32, RAB3A, PRNP, EPG5, RAI1

Identifier: HP:0002494
Synonyms: Abnormal REM sleep
Parent terms: is a Sleep disturbance
Child terms with annotated genes: REM parasomnia (13); Sleep onset rapid eye movement period (1); Short REM sleep (2)
